# rind

Organism: Homo sapiens
Source: Harmonizome dataset TISSUES Text-mining Tissue Protein Expression Evidence Scores
Set type: tissue
Association: protein-tissue associations from automated text-mining of biomedical literature
Measurement: association by text-mining

A tough outer covering such as bark or the skin of some fruits. (BRENDA Tissue and Enzyme Source Ontology, BTO_0001184)

Genes (98):
- CYP4A22 (cytochrome P450 family 4 subfamily A member 22)
- GUSB (glucuronidase beta)
- GGTLC2 (gamma-glutamyltransferase light chain 2)
- DHPS (deoxyhypusine synthase)
- CYP4A11 (cytochrome P450 family 4 subfamily A member 11)
- PIF1 (PIF1 5'-to-3' DNA helicase)
- LIN9 (lin-9 DREAM MuvB core complex component)
- RBMS2 (RNA binding motif single stranded interacting protein 2)
- NLRX1 (NLR family member X1)
- LARS1 (leucyl-tRNA synthetase 1)
- MGAM (maltase-glucoamylase)
- ACAA2 (acetyl-CoA acyltransferase 2)
- ATN1 (atrophin 1)
- SLC5A8 (solute carrier family 5 member 8)
- FA2H (fatty acid 2-hydroxylase)
- HAGH (hydroxyacylglutathione hydrolase)
- TENT4A (terminal nucleotidyltransferase 4A)
- LCN1 (lipocalin 1)
- MRPL49 (mitochondrial ribosomal protein L49)
- ACLY (ATP citrate lyase)
- DFFB (DNA fragmentation factor subunit beta)
- IRX2-DT (IRX2 divergent transcript)
- MACF1 (microtubule actin crosslinking factor 1)
- AMT (aminomethyltransferase)
- PARVA (parvin alpha)
- CHRFAM7A (CHRNA7 (exons 5-10) and FAM7A (exons A-E) fusion)
- GML (glycosylphosphatidylinositol anchored molecule like)
- POU3F4 (POU class 3 homeobox 4)
- CKAP2 (cytoskeleton associated protein 2)
- GIPC1 (GIPC PDZ domain containing family member 1)
- SHKBP1 (SH3KBP1 binding protein 1)
- ACAA1 (acetyl-CoA acyltransferase 1)
- SLC26A2 (solute carrier family 26 member 2)
- EIF5A (eukaryotic translation initiation factor 5A)
- PTGS2 (prostaglandin-endoperoxide synthase 2)
- TYR (tyrosinase)
- EXTL3 (exostosin like glycosyltransferase 3)
- DNAH8 (dynein axonemal heavy chain 8)
- CARD17P (caspase recruitment domain family member 17, pseudogene)
- FGF23 (fibroblast growth factor 23)
- SLK (STE20 like kinase)
- COASY (Coenzyme A synthase)
- SERPINB8 (serpin family B member 8)
- ISG20 (interferon stimulated exonuclease gene 20)
- AGPS (alkylglycerone phosphate synthase)
- ALOX5 (arachidonate 5-lipoxygenase)
- LRP6 (LDL receptor related protein 6)
- H2AX (H2A.X variant histone)
- MYLK (myosin light chain kinase)
- SCP2 (sterol carrier protein 2)
- RGS2 (regulator of G protein signaling 2)
- SLC4A4 (solute carrier family 4 member 4)
- PPP1R1B (protein phosphatase 1 regulatory inhibitor subunit 1B)
- GLO1 (glyoxalase I)
- CCND1 (cyclin D1)
- CPB2 (carboxypeptidase B2)
- PRSS3 (serine protease 3)
- KAT2B (lysine acetyltransferase 2B)
- GYPA (glycophorin A (MNS blood group))
- CD74 (CD74 molecule)
- ATM (ATM serine/threonine kinase)
- TP63 (tumor protein p63)
- SOD2 (superoxide dismutase 2)
- CRY1 (cryptochrome circadian regulator 1)
- HAS1 (hyaluronan synthase 1)
- CCK (cholecystokinin)
- ALLC (allantoicase)
- CASP2 (caspase 2)
- SIRPA (signal regulatory protein alpha)
- CSN1S1 (casein alpha s1)
- CPB1 (carboxypeptidase B1)
- THRB (thyroid hormone receptor beta)
- NEFH (neurofilament heavy chain)
- CAT (catalase)
- KAT5 (lysine acetyltransferase 5)
- MPO (myeloperoxidase)
- PCNA (proliferating cell nuclear antigen)
- PIK3CA (phosphatidylinositol-4,5-bisphosphate 3-kinase catalytic subunit alpha)
- MYD88 (MYD88 innate immune signal transduction adaptor)
- TLR2 (toll like receptor 2)
- PLAGL2 (PLAG1 like zinc finger 2)
- OLR1 (oxidized low density lipoprotein receptor 1)
- ATP11A (ATPase phospholipid transporting 11A)
- EDN1 (endothelin 1)
- FBXL20 (F-box and leucine rich repeat protein 20)
- CDKN2A (cyclin dependent kinase inhibitor 2A)
- GSTA3 (glutathione S-transferase alpha 3)
- SLC35A2 (solute carrier family 35 member A2)
- GSTA4 (glutathione S-transferase alpha 4)
- GSTA2 (glutathione S-transferase alpha 2)
- GSTA1 (glutathione S-transferase alpha 1)
- CBS (cystathionine beta-synthase)
- MMD (monocyte to macrophage differentiation associated)
- LGALS4 (galectin 4)
- PRKN (parkin RBR E3 ubiquitin protein ligase)
- VWF (von Willebrand factor)
- LOX (lysyl oxidase)
- ACHE (acetylcholinesterase (Yt blood group))
